# Severe major depression with psychotic features

Organism: Homo sapiens
Source: DisGeNET, curated associations
Class: Mental or Behavioral Dysfunction

Associated genes (6):
- DTNBP1 (dystrobrevin binding protein 1): score 0.33; PSYGENET; 2 papers
- HTR2A (5-hydroxytryptamine receptor 2A): score 0.31; PSYGENET; 1 papers
- SLC6A3 (solute carrier family 6 member 3): score 0.31; PSYGENET; 1 papers
- SLC18A2 (solute carrier family 18 member A2): score 0.31; PSYGENET; 1 papers
- TPH1 (tryptophan hydroxylase 1): score 0.31; PSYGENET; 2 papers
- MAOA (monoamine oxidase A): score 0.30; PSYGENET; 2 papers

UMLS: C0270458
